# GO0005105 type 1 fibroblast growth factor receptor binding

Organism: Mus musculus
Source: miEAA, miRWalk GO mature

microRNAs (3):
- mmu-miR-149-5p
- mmu-miR-181a-5p
- mmu-miR-340-5p
